Organism: Canis lupus familiaris
Source: Gene Ontology annotations
Aspect: molecular function
Evidence codes: IBA biological aspect of ancestor; IEA electronic annotation

Genes annotated directly (2):
- ROCK1 (Rho associated coiled-coil containing protein kinase 1): enables, IBA; IEA
- ROCK2 (Rho associated coiled-coil containing protein kinase 2): enables, IEA

GO term: Rho-dependent protein serine/threonine kinase activity
Rho GTPase-dependent catalysis of the reaction: ATP + a protein = ADP + a phosphoprotein.
Identifier: GO:0072518
Synonyms: Rho-associated protein kinase activity; ROCK kinase activity
Parent terms: is a protein serine/threonine kinase activity
